CL 5343
Homo sapiens, Probes & Drugs

Targets (19):
- 1272966: biochemical pActivity 6.13
- CA: biochemical pActivity 6.98; cellular pActivity 6.98
- CA1 (carbonic anhydrase 1): biochemical pActivity 5.07
- CA12 (carbonic anhydrase 12): biochemical pActivity 7.48
- CA13 (carbonic anhydrase 13): biochemical pActivity 7.1
- CA14 (carbonic anhydrase 14): biochemical pActivity 6.55
- CA15: biochemical pActivity 7.32
- CA2 (carbonic anhydrase 2): biochemical pActivity 7.22
- CA4 (carbonic anhydrase 4): biochemical pActivity 6.03
- CA5A (carbonic anhydrase 5A): biochemical pActivity 5.64
- CA5B (carbonic anhydrase 5B): biochemical pActivity 5.67
- CA6 (carbonic anhydrase 6): biochemical pActivity 6.1
- CA7 (carbonic anhydrase 7): biochemical pActivity 8.28
- CA9 (carbonic anhydrase 9): biochemical pActivity 7.39
- CAN2: biochemical pActivity 6.1
- CYNT: biochemical pActivity 6.5
- MTCA1: biochemical pActivity 4.94
- MTCA2: biochemical pActivity 5.68
- NCE103: biochemical pActivity 7.02
